Gene list: PMC10931645__F3
Species: Homo sapiens
Database: Harmonizome dataset PFOCR Pathway Figure Associations 2024
Description: Systematic Review of the Advances in the Study of T Lymphocyte Suppressor Receptors in HBV Infection: Potential Therapeutic Targets (Pathway Figure Optical Character Recognition, )
Study: PMC10931645
Link: https://pfocr.wikipathways.org/figures/PMC10931645__F3.html
Set type: pathway
Association: protein-pathway associations extracted from figures in published literature
Measurement: association by literature curation

Genes (13):
- APC (APC regulator of Wnt signaling pathway)
- CEACAM1 (CEA cell adhesion molecule 1)
- CD244 (CD244 molecule)
- LAG3 (lymphocyte activating 3)
- BTLA (B and T lymphocyte associated)
- CD160 (CD160 molecule)
- CD96 (CD96 molecule)
- CD226 (CD226 molecule)
- CD48 (CD48 molecule)
- LTA (lymphotoxin alpha)
- TIGIT (T cell immunoreceptor with Ig and ITIM domains)
- FGL1 (fibrinogen like 1)
- CD2 (CD2 molecule)
